Organism: Drosophila melanogaster
Source: Gene Ontology annotations
Aspect: biological process
Evidence codes: IBA biological aspect of ancestor

Genes annotated directly (1):
- Pfdn5 (Prefoldin 5): involved in, IBA

GO term: RNA polymerase III assembly
The aggregation, arrangement and bonding together of a set of components to form the eukaryotic RNA polymerase III complex.
Identifier: GO:1990115
Synonyms: DNA-directed RNA polymerase III complex assembly; RNA Polymerase III complex assembly
Parent terms: is a protein-containing complex assembly
